Glucuronidation
Rattus norvegicus, Wikipathways, Enrichment Map gene sets

Identifier: WP1276

Genes (12):
Hk1 Pgm1 Pgm2 Pgm5 Ugdh Ugp2 Ugt2a1 Ugt2a3 Ugt2b1 Ugt2b34 Ugt2b35 Ugt2b7
